NFIB (nuclear factor I B)
Homo sapiens, ChEA3 tissue library, liver

Content: genes co-expressed with the factor in samples of this tissue

Co-expressed genes (300):
NFIA, SORBS2, ZBTB20, SHE, MPDZ, EMCN, PDLIM5, ABCA6, RNF180, PURA, ITPR2, BRD10, MTMR10, TLR4, TSHZ2, ARID4A, ANKRD12, HOMER2, RBMS3, RGS5, BLNK, CNTLN, RP11-400G3.3, RAPGEF5, CYP3A5,
CNTNAP3B, A1CF, CYP46A1, EFHC1, ZNF33A, CYP51A1P3, CFH, ARHGEF12, SRD5A1, TTC7B, GPR155, ZNF280D, FGD4, FBXO15, SPATA6L, MS4A7, CFAP57, PSD3, PCCA, AR, NHLRC2, MYCT1, CCDC50, TSHR, CGNL1,
ACSM2A, SLC41A2, ABCC9, WDR72, RNF152, ABCA9, USF3, ALPK1, SOX5, NFX1, KNG1, RNF144B, MAP3K2, SERPING1, PBX3, CREBL2, APOL6, DNAH11, SLC1A2, ABCA8, AGMO, ATL3, CYP4V2, PDE7B, HECW2,
MS4A6A, FERMT2, RMDN1, TEK, MYO1B, L3MBTL4, NPM1P11, CLN5, ARHGAP24, CPEB3, FAM47E, ATP5F1AP10, DIAPH2, MASP1, MAP3K13, RP11-15J10.8, LPP, ASPA, AP000445.1, FAM120C, NR5A2, CHN2, ACSM2B, SORL1, SP100,
BAAT, F5, PTPRB, ELK4, FAM107A, BIVM, EVI5, S1PR1, SYNPO2, RP11-737O24.3, C1S, KLHL20, ZMAT1, CBR4, GALR1, CYP2C18, SNRK, CXCL12, TSHZ1, MTCYBP23, LEPR, STK3, PLSCR4, C1orf21, RP11-64D22.1,
ANGPT2, PDLIM3, AKAP9, RNASE6, RPS4XP5, SASH1, HRG, YAF2, PPARGC1A, IFT88, GYS2, TTC34, CAMK1D, LONP2, IGF1, ACOX1, SLC47A1P1, KCND3, FMO4, FRMD4B, AKAP6, CYP2C8, CACNB2, PREX2, FILIP1,
SLC10A5, MMRN2, TNR, ITGA1, PROX1, DDAH1, RP11-8L18.2, AASS, RORA, GPR4, PIK3C2G, AIG1, ANKRD20A19P, ARHGAP29, RP11-400G3.5, AK3, DMRTA1, CPN2, CIDEB, AOPEP, ATXN7, CYP2C9, MYRIP, FCRL5, MSR1,
MAST4, CFAP69, CPNE8, INO80C, CAPS2, GLYAT, KCNAB1, CTNNA3, PRKAG2, RUNDC3B, USP8, N4BP2L1, DPYD, MAN1C1, ADAM32, RAPGEF4, SLC17A4, CALCRL, C8B, PRG4, CLMN, MTND1P14, EDNRB, CREG1, EEA1,
CTSO, XYLB, RP11-925D8.3, CTD-2560C21.1, ZNF37A, ST6GAL1, MEF2A, KCTD9P4, COLEC10, ADGRA3, ZC3H13, ARHGEF26, CP, PALM2AKAP2, NDUFA9P1, SLC38A4, VWA8, ADGRG6, NDFIP1P1, CCDC3, RIDA, CCDC125, GMNC, MBNL2, GRB14,
PTGR3, TTC39B, SORBS1, LARP1B, F8, RPL7L1P10, GCNT1P3, ZNF471, F9, ST3GAL6, CCDC144A, KANK1, DDX55P1, PPP1R12B, RP11-568K15.1, BBIP1, TMT1A, NR3C2, CD180, ENTPD5, EPPIN, ADGRF5, HLF, BHMT2, POU5F2,
KMO, TRIM44, MMAA, PDZD8, CDH5, AC003080.4, RP11-484L7.2, NR1H4, KANSL1L, TMEM106B, FOLH1, TUT7, RCAN2, PBLD, AZGP1, EFEMP1, PPM1A, EHHADH, RGS7BP, ZCCHC2, TPMT, C6, FGGY, RASGEF1B, EEF1B2P5,
HIVEP1, LDLRAD4, PANK1, DNAJC16, RP11-375N15.1, PER3, TFPI, ALDOB, SLC22A25, SIRT5, RP11-959F10.6, ENTPD1, LRRC2, LARP4, NPM1P25, TRIM38, CFAP221, ANGPTL1, CHST15, ARG1, PDLIM1P4, HLA-DPA1, GC, MTHFD1, GLYATL1
